Set: cytosol (GO:0005829)
Species: Caenorhabditis elegans
Database: WormEnrichr library GO Cellular Component GeneRIF
Set type: genes linked to the term through PubMed papers that mention both

Genes (12):
cam-1, fis-1, hcp-4, hsp-60, lin-18, mom-5, npp-20, pck-1, plr-1, pmk-3, pyk-1, srp-2
